GO term: ceramide glucosyltransferase activity
Species: Rattus norvegicus
Database: Gene Ontology annotations
Description: Catalysis of the reaction: an N-acylsphing-4-enine + UDP-alpha-D-glucose = a beta-D-glucosyl-(1<->1')-N-acylsphing-4-enine + H+ + UDP.
Identifier: GO:0008120
Parent terms: is a UDP-glucosyltransferase activity
Aspect: molecular function
Evidence codes: IBA biological aspect of ancestor; IDA direct assay; IEA electronic annotation; ISO sequence orthology

Genes annotated directly (1):
- Ugcg (UDP-glucose ceramide glucosyltransferase): enables, IDA PMID:10393098; IEA; IBA; ISO
